# mmu-miR-3102-3p

Organism: Mus musculus
Source: Enrichr library miRTarBase 2017
Set type: experimentally supported targets of a microRNA
Resource: http://mirtarbase.mbc.nctu.edu.tw/

Genes (38):
Bcl11b Brat1 Bri3bp C15ORF62 Cdh11 Cplx3 Ddit4l Dnaja1 Eps15 Erlin2 Fa2h Gas2l3 H2az2 Idua Ighmbp2 Marchf5 Mbtps2 Mcl1 Mrps24 Nhsl2 Nme7 Nucleolin Pigr Prdx1 Ptgfr
Rbms3 Rufy2 S1pr3 Sox3 Sparc Stat1 Taf7 Tfcp2l1 Tmem38b Tnfrsf1b Tyw1 Usp29 Zbtb5
